Organism: Mus musculus
Source: Alliance of Genome Resources curated wild-type expression
Aspect: anatomical structure

Genes expressed here (8):
- Rtn4r (reticulon 4 receptor): (TS28, RNA in situ) PMID:14664809
- Smarcd3 (SWI/SNF related BAF chromatin remodeling complex subunit D3): (TS28, RNA in situ) PMID:14701856
- Rtn4rl2 (reticulon 4 receptor-like 2): (TS28, RNA in situ) PMID:14664809
- Ostf1 (osteoclast stimulating factor 1): (TS28, knock-in reporter) PMID:28936620
- Lingo1 (leucine rich repeat and Ig domain containing 1): (TS28, immunohistochemistry) PMID:18186492; (TS27, immunohistochemistry) PMID:18186492
- Flt3 (FMS-like tyrosine kinase 3): (TS28, RNA in situ) PMID:7917833
- Rtn4rl1 (reticulon 4 receptor-like 1): (TS28, RNA in situ) PMID:14664809
- Tspan5 (tetraspanin 5): (TS28, RNA in situ) PMID:11472858

Structure: spinal vestibular nucleus
Identifier: EMAPA:35797
Parent terms: is a brainstem nucleus; part of medulla oblongata
